Organism: Caenorhabditis elegans
Source: Alliance of Genome Resources disease annotations
Evidence codes: IEA electronic annotation

Associated genes (1):
- Y92H12A.2 (E3 ubiquitin-protein ligase;HECT-type E3 ubiquitin transferase): implicated via orthology, IEA based on NEDD4L (Hsa)

Disease: periventricular nodular heterotopia 7
A periventricular nodular heterotopia characterized by abnormal neuronal migration during brain development resulting in delayed psychomotor development and intellectual disability; some patients develop seizures that has material basis in heterozygous mutation in the NEDD4L gene on chromosome 18q21.
Identifier: DOID:0061270
Synonyms: NEDD4L-RELATED CONDITION; periventricular nodular heterotopia with syndactyly, cleft palate and developmental delay; PVNH7
Parent terms: is a periventricular nodular heterotopia; is a autosomal dominant disease; is a syndactyly; is a cleft palate; is a Developmental Disabilities
